QARS1 (Homo sapiens): relations recorded in curated interaction databases

QARS1 interacts with AARS1 (BioGRID) [PMID 22939629]; AATK (IntAct/BioGRID) [PMID 35384245]; ACE2 (BioGRID) [PMID 34709727, 36057605]; ACTC1 (BioGRID) [PMID 30890647]; ACTN2 (IntAct/BioGRID) [PMID 25910212]; AGR2 (BioGRID) [PMID 30575818]; AHCY (IntAct) [PMID 28877994]; AIMP1 (IntAct/BioGRID/HPRD) [PMID 12729910, 22863883, 22939629, 26344197, 28514442, 33961781 and 1 more]; AIMP2 (IntAct/BioGRID/HPRD) [PMID 9878398, 10913161, 12729910, 21285945, 22863883, 22939629 and 5 more]; ANLN (BioGRID) [PMID 31586073]; ANXA7 (IntAct/BioGRID) [PMID 21900206]; APEX1 (BioGRID) [PMID 28986522]; APP (BioGRID) [PMID 21832049]; ARHGAP24 (BioGRID) [PMID 36168627]; ASL (BioGRID/HPRD) [PMID 16189514]; ASNS (BioGRID) [PMID 26344197]; ATP1B3 (BioGRID) [PMID 26344197]; AXL (IntAct/BioGRID) [PMID 35384245]; B9D2 (IntAct/BioGRID) [PMID 32296183]; BAG2 (IntAct) [PMID 18457437]; BAP1 (BioGRID) [PMID 35446349]; BIRC3 (BioGRID) [PMID 30948266]; BIRC7 (IntAct/BioGRID) [PMID 32296183]; BRCA1 (BioGRID) [PMID 26831064]; BRD4 (BioGRID) [PMID 31239290].
QARS1 interacts with BTG3 (IntAct) [PMID 35914814]; C1orf131 (BioGRID) [PMID 26472760]; CALCOCO2 (IntAct/BioGRID) [PMID 32296183, 33545068]; CAMK2B (BioGRID) [PMID 33961781]; CAP1 (BioGRID) [PMID 35831314]; CAPN1 (BioGRID) [PMID 35831314]; CAPRIN1 (BioGRID) [PMID 35271311]; CAPZB (BioGRID) [PMID 35271311, 35831314]; CARM1 (BioGRID) [PMID 35831314]; CBS (BioGRID) [PMID 26344197]; CCAR2 (BioGRID) [PMID 22863883]; CCAT1 (BioGRID) [PMID 34431227]; CCDC33 (BioGRID) [PMID 32296183]; CCDC8 (BioGRID) [PMID 24711643]; CCNF (BioGRID) [PMID 36114006]; CCT8 (BioGRID) [PMID 35831314]; CDK2 (BioGRID) [PMID 21319273]; CDK4 (IntAct/BioGRID) [PMID 21900206]; CDKN1A (IntAct/BioGRID) [PMID 21900206]; CFTR (IntAct/BioGRID) [PMID 26618866, 29924966, 31324722, 36012204]; CIT (BioGRID) [PMID 31586073]; CLTC (BioGRID) [PMID 21988832]; COG6 (IntAct/BioGRID) [PMID 32296183]; COMTD1 (BioGRID) [PMID 33961781]; CPNE3 (IntAct/BioGRID/HPRD) [PMID 16169070].
QARS1 interacts with CTBP2 (IntAct/BioGRID) [PMID 32296183]; CTSL (BioGRID) [PMID 34709727]; CTSS (BioGRID) [PMID 34709727]; CTTN (IntAct) [PMID 28877994]; CUL1 (IntAct/BioGRID) [PMID 21145461]; CUL2 (BioGRID) [PMID 35831314]; CUL3 (IntAct/BioGRID) [PMID 21145461, 35563538]; CUL5 (BioGRID) [PMID 35831314]; CUL7 (BioGRID) [PMID 24711643]; CYLD (BioGRID) [PMID 27591049]; DARS1 (IntAct/BioGRID/HPRD) [PMID 10913161, 12729910, 22863883, 22939629, 26344197, 28514442 and 2 more]; DDRGK1 (BioGRID) [PMID 32807901]; DDX1 (BioGRID) [PMID 22863883]; DDX17 (BioGRID) [PMID 26344197]; DHX15 (BioGRID) [PMID 35831314]; DHX9 (BioGRID) [PMID 22863883]; DISC1 (IntAct/BioGRID) [PMID 32296183]; DLD (IntAct/BioGRID) [PMID 29128334]; DNAJA1 (BioGRID) [PMID 22863883]; DNM2 (IntAct/BioGRID) [PMID 32296183]; DOT1L (BioGRID) [PMID 35850772]; DPP4 (BioGRID) [PMID 34709727]; DPPA4 (IntAct/BioGRID) [PMID 21900206]; DPYSL2 (BioGRID) [PMID 35831314]; DRG1 (BioGRID) [PMID 35271311].
QARS1 interacts with DTX2 (IntAct/BioGRID) [PMID 21516116, 25416956]; DUSP11 (IntAct/BioGRID/HPRD) [PMID 16169070]; DYNLL1 (BioGRID) [PMID 35831314]; EDC3 (IntAct/BioGRID) [PMID 32296183]; EEF1E1 (IntAct/BioGRID/HPRD) [PMID 12729910, 22863883, 22939629, 26344197, 28514442, 33961781 and 1 more]; EFHC2 (IntAct/BioGRID) [PMID 32296183]; EFTUD2 (BioGRID) [PMID 28515276]; EIF2B2 (BioGRID) [PMID 22863883]; EIF2B3 (BioGRID) [PMID 22863883]; EIF2S1 (BioGRID) [PMID 22863883]; EIF2S3 (BioGRID) [PMID 22863883]; EIF4G1 (BioGRID) [PMID 22863883]; ELF3 (IntAct/BioGRID) [PMID 35140242]; EMC8 (BioGRID) [PMID 35271311]; EP300 (BioGRID) [PMID 30110629]; EPRS1 (IntAct/BioGRID/HPRD) [PMID 10913161, 12729910, 22939629, 26344197, 28514442, 33961781 and 1 more]; ERO1A (BioGRID) [PMID 35831314]; ESS2 (IntAct/BioGRID) [PMID 32296183]; EZH2 (BioGRID) [PMID 36517590]; FAM118B (IntAct/BioGRID) [PMID 21900206]; FAM161A (IntAct/BioGRID) [PMID 32296183]; FAM83A (IntAct/BioGRID) [PMID 32296183]; FASN (BioGRID) [PMID 35831314]; FGFR3 (IntAct/BioGRID) [PMID 35384245]; FLNA (BioGRID) [PMID 35831314].
QARS1 interacts with FLNB (BioGRID) [PMID 35831314]; FLNC (BioGRID) [PMID 35831314]; FLT3 (IntAct/BioGRID) [PMID 35384245]; FLT4 (IntAct/BioGRID) [PMID 35384245]; FN1 (IntAct/BioGRID) [PMID 19738201]; FOXB1 (IntAct/BioGRID) [PMID 25609649]; FOXM1 (IntAct/BioGRID) [PMID 25609649]; FURIN (BioGRID) [PMID 34709727]; FZR1 (BioGRID) [PMID 33306668]; G3BP2 (BioGRID) [PMID 35271311]; G6PD (BioGRID) [PMID 35831314]; GADD45A (IntAct/BioGRID) [PMID 21900206]; GAPDH (BioGRID) [PMID 35831314]; GARS1 (BioGRID) [PMID 22939629, 35831314]; GPBP1 (IntAct/BioGRID) [PMID 32296183]; GRN (IntAct) [PMID 32814053]; GRWD1 (BioGRID) [PMID 29991511]; GSK3B (IntAct/BioGRID) [PMID 21900206, 30711629]; GSTM3 (BioGRID) [PMID 35831314]; GSTZ1 (IntAct/BioGRID) [PMID 32296183]; GTPBP1 (BioGRID) [PMID 29395067]; H2AC4 (BioGRID) [PMID 27248496]; H2AC8 (BioGRID) [PMID 27248496]; H2AX (IntAct/BioGRID) [PMID 21900206]; H2BC3 (BioGRID) [PMID 27248496].
QARS1 interacts with H4C1 (BioGRID) [PMID 27248496]; H4C11 (BioGRID) [PMID 27248496]; H4C12 (BioGRID) [PMID 27248496]; H4C13 (BioGRID) [PMID 27248496]; H4C14 (BioGRID) [PMID 27248496]; H4C15 (BioGRID) [PMID 27248496]; H4C16 (BioGRID) [PMID 27248496]; H4C2 (BioGRID) [PMID 27248496]; H4C3 (BioGRID) [PMID 27248496]; H4C4 (BioGRID) [PMID 27248496]; H4C5 (BioGRID) [PMID 27248496]; H4C6 (BioGRID) [PMID 27248496]; H4C8 (BioGRID) [PMID 27248496]; H4C9 (BioGRID) [PMID 27248496]; HDAC2 (BioGRID) [PMID 30737378]; HDAC5 (BioGRID) [PMID 21081666]; HDAC6 (BioGRID) [PMID 35676659]; HDLBP (BioGRID) [PMID 36244648]; HES7 (IntAct/BioGRID) [PMID 32296183]; HMG20A (IntAct/BioGRID) [PMID 32296183]; HNRNPA1 (BioGRID) [PMID 22863883]; HNRNPA2B1 (BioGRID) [PMID 22863883]; HNRNPH1 (BioGRID) [PMID 35831314]; HOXA1 (IntAct/BioGRID) [PMID 32296183]; HSP90AA1 (IntAct/HPRD) [PMID 10913161].
QARS1 interacts with HSP90B1 (BioGRID) [PMID 35831314]; HSPA1A (BioGRID) [PMID 35831314]; HSPA1B (BioGRID) [PMID 35831314]; HSPA5 (BioGRID) [PMID 35831314]; HSPA6 (BioGRID) [PMID 35831314]; HSPA7 (BioGRID) [PMID 35831314]; HSPA8 (BioGRID) [PMID 27684187, 32687490, 35831314]; HSPA9 (BioGRID) [PMID 35831314]; HSPB1 (IntAct) [PMID 32814053]; HTT (IntAct) [PMID 32814053]; HUWE1 (BioGRID) [PMID 25147182]; IARS1 (IntAct/BioGRID/HPRD) [PMID 12729910, 22863883, 22939629, 26344197, 28514442, 33961781 and 2 more]; IFI16 (BioGRID) [PMID 31665637]; IFITM3 (IntAct/BioGRID) [PMID 30833792]; IGF2BP3 (BioGRID) [PMID 22863883]; IK (IntAct/BioGRID) [PMID 32296183]; IKBKE (IntAct) [PMID 17353931]; IKZF1 (IntAct/BioGRID) [PMID 32296183]; IQGAP1 (BioGRID) [PMID 22863883]; IRF1 (BioGRID) [PMID 21988832]; IRF7 (IntAct/BioGRID) [PMID 30833792]; ISG15 (BioGRID) [PMID 33024031]; ITFG1 (BioGRID) [PMID 25437307]; JUN (IntAct) [PMID 25609649]; KARS1 (IntAct/BioGRID/HPRD) [PMID 12729910, 22939629, 26344197, 28514442, 33961781, 35831314].
QARS1 interacts with KBTBD4 (BioGRID) [PMID 33417871]; KCMF1 (BioGRID) [PMID 25582440]; KCNE3 (IntAct/BioGRID) [PMID 21900206]; KIF14 (BioGRID) [PMID 31586073]; KIF1B (IntAct) [PMID 32814053]; KLC3 (IntAct/BioGRID) [PMID 25416956]; KRT36 (IntAct/BioGRID) [PMID 32296183]; LAMTOR3 (IntAct/BioGRID) [PMID 21900206]; LARP7 (BioGRID) [PMID 26725010]; LARS1 (IntAct/BioGRID/HPRD) [PMID 10913161, 12729910, 22939629, 26344197, 28514442, 33961781 and 1 more]; LGALS9B (IntAct/BioGRID) [PMID 32296183]; LGALS9C (IntAct/BioGRID) [PMID 32296183]; LMBR1L (BioGRID) [PMID 31073040]; LNX1 (IntAct/BioGRID) [PMID 32296183]; LRRK2 (IntAct) [PMID 31046837]; LZTS1 (IntAct/BioGRID) [PMID 32296183]; LZTS2 (IntAct/BioGRID) [PMID 25416956, 32296183]; MAP1B (BioGRID) [PMID 35777956]; MAP1LC3B (BioGRID) [PMID 33545068]; MAP3K14 (IntAct) [PMID 14743216]; MAP3K5 (BioGRID/HPRD) [PMID 11096076]; MAP4 (BioGRID) [PMID 35831314]; MAPRE1 (IntAct/BioGRID) [PMID 26496610, 35271311]; MARS1 (IntAct/BioGRID/HPRD) [PMID 10913161, 12729910, 22863883, 22939629, 26344197, 28514442 and 2 more]; MAT2A (BioGRID) [PMID 35831314].
QARS1 interacts with MCCD1 (IntAct/BioGRID) [PMID 32296183]; MCM2 (BioGRID) [PMID 25963833]; MEN1 (BioGRID) [PMID 35850772]; MESD (IntAct/BioGRID) [PMID 32296183]; METTL14 (BioGRID) [PMID 36597993]; MID2 (IntAct/BioGRID) [PMID 32296183]; MIR1-1 (BioGRID) [PMID 28431233]; MIR1-2 (BioGRID) [PMID 28431233]; MIR106A (BioGRID) [PMID 28431233]; MIR106B (BioGRID) [PMID 28431233]; MIR107 (BioGRID) [PMID 28431233]; MIR10B (BioGRID) [PMID 28431233]; MIR122 (BioGRID) [PMID 28431233]; MIR128-1 (BioGRID) [PMID 28431233]; MIR128-2 (BioGRID) [PMID 28431233]; MIR138-1 (BioGRID) [PMID 28431233]; MIR138-2 (BioGRID) [PMID 28431233]; MIR140 (BioGRID) [PMID 28431233]; MIR141 (BioGRID) [PMID 28431233]; MIR143 (BioGRID) [PMID 28431233]; MIR155 (BioGRID) [PMID 28431233]; MIR15A (BioGRID) [PMID 28431233]; MIR15B (BioGRID) [PMID 28431233]; MIR16-2 (BioGRID) [PMID 28431233]; MIR17 (BioGRID) [PMID 28431233].
QARS1 interacts with MIR18A (BioGRID) [PMID 28431233]; MIR18B (BioGRID) [PMID 28431233]; MIR199A1 (BioGRID) [PMID 28431233]; MIR199A2 (BioGRID) [PMID 28431233]; MIR19A (BioGRID) [PMID 28431233]; MIR19B1 (BioGRID) [PMID 28431233]; MIR19B2 (BioGRID) [PMID 28431233]; MIR200A (BioGRID) [PMID 28431233]; MIR200B (BioGRID) [PMID 28431233]; MIR200C (BioGRID) [PMID 28431233]; MIR205 (BioGRID) [PMID 28431233]; MIR206 (BioGRID) [PMID 28431233]; MIR20B (BioGRID) [PMID 28431233]; MIR21 (BioGRID) [PMID 28431233]; MIR214 (BioGRID) [PMID 28431233]; MIR221 (BioGRID) [PMID 28431233]; MIR222 (BioGRID) [PMID 28431233]; MIR25 (BioGRID) [PMID 28431233]; MIR29B2 (BioGRID) [PMID 28431233]; MIR29C (BioGRID) [PMID 28431233]; MIR31 (BioGRID) [PMID 28431233]; MIR34A (BioGRID) [PMID 28431233]; MIR34B (BioGRID) [PMID 28431233]; MIR34C (BioGRID) [PMID 28431233]; MIR363 (BioGRID) [PMID 28431233].
QARS1 interacts with MIR7-2 (BioGRID) [PMID 28431233]; MIR7-3 (BioGRID) [PMID 28431233]; MIR9-1 (BioGRID) [PMID 28431233]; MIR9-2 (BioGRID) [PMID 28431233]; MIR9-3 (BioGRID) [PMID 28431233]; MIR92A1 (BioGRID) [PMID 28431233]; MIR92A2 (BioGRID) [PMID 28431233]; MIR93 (BioGRID) [PMID 28431233]; MIR98 (BioGRID) [PMID 28431233]; MIRLET7A1 (BioGRID) [PMID 28431233]; MIRLET7A2 (BioGRID) [PMID 28431233]; MIRLET7A3 (BioGRID) [PMID 28431233]; MIRLET7B (BioGRID) [PMID 28431233]; MIRLET7C (BioGRID) [PMID 28431233]; MIRLET7D (BioGRID) [PMID 28431233]; MIRLET7E (BioGRID) [PMID 28431233]; MIRLET7F1 (BioGRID) [PMID 28431233]; MIRLET7G (BioGRID) [PMID 28431233]; MIRLET7I (BioGRID) [PMID 28431233]; MKRN1 (BioGRID) [PMID 32460013]; MOB3C (BioGRID) [PMID 37536630]; MOV10 (BioGRID) [PMID 22658674]; MRE11 (BioGRID) [PMID 22863883]; MRPS18B (BioGRID) [PMID 22939629]; MRPS22 (BioGRID) [PMID 22939629].
QARS1 interacts with MRPS23 (BioGRID) [PMID 22939629]; MYC (BioGRID) [PMID 29467282, 35013218, 36424410]; NAB2 (IntAct/BioGRID) [PMID 32296183]; NAPA (IntAct) [PMID 28877994]; NAPG (IntAct) [PMID 28877994]; NCAPH (BioGRID) [PMID 35271311]; NEBL (IntAct/BioGRID) [PMID 32296183]; NFKBID (IntAct/BioGRID) [PMID 32296183]; NFX1 (BioGRID) [PMID 31059266]; NLGN3 (IntAct/BioGRID) [PMID 25464930]; NMT1 (BioGRID) [PMID 22863883]; NOXA1 (IntAct/BioGRID) [PMID 32296183]; NPM1 (BioGRID) [PMID 35271311]; NR2C2 (BioGRID) [PMID 30463901]; NTRK1 (BioGRID) [PMID 25921289]; NUDC (BioGRID) [PMID 35831314]; NXF1 (BioGRID) [PMID 22658674]; OFD1 (IntAct/BioGRID) [PMID 27173435]; OPTN (BioGRID) [PMID 33545068]; OTUB1 (IntAct) [PMID 26752685]; PABPC1 (BioGRID) [PMID 35831314]; PABPC4 (BioGRID) [PMID 35831314]; PDCL (BioGRID) [PMID 33961781]; PDCL3 (BioGRID) [PMID 35831314]; PFN1 (BioGRID) [PMID 34079125].
QARS1 interacts with PHB1 (BioGRID) [PMID 27025967]; PHGDH (IntAct) [PMID 28877994]; PHLDA3 (IntAct) [PMID 17353931]; PICK1 (IntAct/BioGRID) [PMID 32296183]; PIH1D1 (BioGRID) [PMID 28515276]; PIK3R3 (IntAct/BioGRID) [PMID 21900206]; PIN1 (IntAct/BioGRID) [PMID 21900206]; PLEC (BioGRID) [PMID 26344197]; PLEKHA4 (BioGRID) [PMID 31091453]; PLEKHA7 (IntAct) [PMID 28877994]; PPM1A (IntAct/BioGRID) [PMID 28514442, 33961781]; PPT1 (BioGRID) [PMID 26217791]; PRC1 (BioGRID) [PMID 31586073]; PRDM6 (IntAct/BioGRID) [PMID 32296183]; PRDX3 (BioGRID) [PMID 35831314]; PRKAR1A (BioGRID) [PMID 35831314]; PRKN (BioGRID) [PMID 35256949, 35509820]; PRPF8 (BioGRID) [PMID 28515276]; PRRC2A (BIND/IntAct/BioGRID/HPRD) [PMID 14667819]; PSMC6 (BioGRID) [PMID 22863883]; PSMD6 (BioGRID) [PMID 35831314]; PSPC1 (BioGRID) [PMID 35271311]; PTBP1 (BioGRID) [PMID 22863883]; PTPN21 (IntAct/BioGRID) [PMID 32296183]; RAB1A (BioGRID) [PMID 35831314].
QARS1 interacts with RAB5A (IntAct/BioGRID) [PMID 31980649]; RACK1 (BioGRID) [PMID 35271311]; RAF1 (IntAct/BioGRID) [PMID 36244648, 37045861]; RAN (BioGRID) [PMID 35831314]; RARA (BioGRID) [PMID 35271311]; RARS1 (IntAct/BioGRID/HPRD) [PMID 10801842, 10913161, 12729910, 22863883, 22939629, 26344197 and 3 more]; RBFOX2 (BioGRID) [PMID 34133714]; RBM8A (BioGRID) [PMID 35271311]; RBMX (HPRD) [PMID 10913161]; RECQL4 (BioGRID) [PMID 29229926]; REL (IntAct/BioGRID) [PMID 32296183]; RFC4 (BioGRID) [PMID 22863883]; RIOK1 (BioGRID) [PMID 21081503]; RNF11 (BIND/IntAct/BioGRID/HPRD) [PMID 15231748, 21988832, 31985874, 32296183, 32814053]; RNF113A (BioGRID) [PMID 35819319]; RNF126 (BioGRID) [PMID 26508657]; RNF2 (BioGRID) [PMID 24457600]; RNF4 (BioGRID) [PMID 29180619]; RPL10 (BioGRID) [PMID 22863883]; RPL13 (BioGRID) [PMID 22863883]; RPL15 (BioGRID) [PMID 22863883]; RPL19 (BioGRID) [PMID 22863883]; RPL23A (BioGRID) [PMID 22863883]; RPL26L1 (BioGRID) [PMID 22863883]; RPL27 (BioGRID) [PMID 22863883].
QARS1 interacts with RPL27A (BioGRID) [PMID 22863883]; RPL36 (BioGRID) [PMID 22863883]; RPL5 (BioGRID) [PMID 35271311]; RPL7A (BioGRID) [PMID 22863883]; RPLP0 (BioGRID) [PMID 22863883]; RPN1 (IntAct) [PMID 28877994]; RPRD1B (IntAct) [PMID 28877994]; RPS16 (BioGRID) [PMID 35271311]; RPSA (IntAct) [PMID 28877994]; RRBP1 (IntAct) [PMID 28877994]; RSPRY1 (IntAct) [PMID 28877994]; RTCB (BioGRID) [PMID 22863883]; S100A2 (BioGRID) [PMID 35831314]; SAFB (IntAct) [PMID 28877994]; SAV1 (IntAct/BioGRID) [PMID 24255178]; SAXO4 (IntAct/BioGRID) [PMID 32296183]; SDC4 (IntAct) [PMID 28877994]; SDCBP (IntAct/BioGRID) [PMID 26186194, 28514442, 33961781]; SEC13 (IntAct) [PMID 28877994]; SEC23A (IntAct) [PMID 28877994]; SEC23B (IntAct) [PMID 28877994]; SEC24C (IntAct) [PMID 28877994]; SEH1L (IntAct) [PMID 28877994]; SEMA7A (IntAct) [PMID 28877994]; SENP3 (BioGRID) [PMID 26511642].
QARS1 interacts with SEPHS1 (IntAct) [PMID 28877994]; SEPTIN2 (IntAct) [PMID 28877994]; SEPTIN7 (IntAct) [PMID 28877994]; SERPINH1 (IntAct) [PMID 28877994]; SET (IntAct) [PMID 28877994]; SETD1A (IntAct) [PMID 28877994]; SF1 (IntAct) [PMID 28877994]; SF3B4 (IntAct/BioGRID) [PMID 32296183]; SFPQ (IntAct) [PMID 28877994]; SGF29 (IntAct) [PMID 28877994]; SGTA (IntAct) [PMID 28877994]; SH3GL1 (IntAct) [PMID 28877994]; SH3KBP1 (IntAct) [PMID 28877994]; SHKBP1 (IntAct) [PMID 28877994]; SHLD1 (IntAct/BioGRID) [PMID 32296183]; SHLD2 (BioGRID) [PMID 30154076]; SIPA1L3 (IntAct) [PMID 28877994]; SIRT6 (BioGRID) [PMID 34244565]; SLA (IntAct/BioGRID) [PMID 32296183]; SLBP (IntAct) [PMID 28877994]; SMAD9 (BIND/IntAct/BioGRID/HPRD) [PMID 15231748]; SMN1 (IntAct/BioGRID) [PMID 21900206, 28877994]; SMN2 (IntAct/BioGRID) [PMID 21900206, 28877994]; SMTN (IntAct) [PMID 28877994]; SNRNP70 (IntAct) [PMID 28877994].
QARS1 interacts with SNW1 (IntAct) [PMID 28877994]; SNX9 (IntAct) [PMID 28877994]; SORBS1 (IntAct) [PMID 28877994]; SORBS2 (IntAct) [PMID 28877994]; SORBS3 (IntAct/BioGRID) [PMID 32296183]; SOX2 (BioGRID) [PMID 34732716]; SP7 (IntAct/BioGRID) [PMID 32296183]; SPATC1L (IntAct/BioGRID) [PMID 32296183]; SPDYE4 (IntAct/BioGRID) [PMID 32296183]; SPINT1 (IntAct) [PMID 28877994]; SPRED2 (IntAct/BioGRID) [PMID 32296183]; SPTAN1 (IntAct) [PMID 28877994]; SPTBN1 (IntAct) [PMID 28877994]; SQSTM1 (IntAct) [PMID 28877994]; SRC (IntAct) [PMID 28877994]; SRP72 (BioGRID) [PMID 35271311]; SRRM2 (IntAct) [PMID 28877994]; SRRT (IntAct) [PMID 28877994]; SSR1 (IntAct) [PMID 28877994]; STAU1 (BioGRID) [PMID 23125841, 36232890]; STIP1 (BioGRID) [PMID 33239621]; STK3 (IntAct/BioGRID) [PMID 21900206]; STOML2 (IntAct) [PMID 28877994]; STON2 (IntAct) [PMID 28877994]; SYNJ2BP (BioGRID) [PMID 33961781].
QARS1 interacts with TADA2A (IntAct/BioGRID) [PMID 32296183]; TAL1 (IntAct/BioGRID) [PMID 35140242]; TARS3 (BioGRID) [PMID 33961781]; TCF12 (IntAct/BioGRID) [PMID 25416956, 31515488]; TGM7 (IntAct/BioGRID) [PMID 32296183]; TIPARP (BioGRID) [PMID 35439318]; TK1 (IntAct/BioGRID) [PMID 21900206]; TLE5 (IntAct/BioGRID) [PMID 25416956]; TMPO (BioGRID) [PMID 28902428]; TMPRSS2 (BioGRID) [PMID 34709727]; TOMM40 (BioGRID) [PMID 26344197]; TOP3B (BioGRID) [PMID 34709727]; TRAF2 (IntAct/BioGRID/HPRD) [PMID 16189514, 32296183, 35831314]; TRAF4 (IntAct/BioGRID) [PMID 25416956, 32296183]; TRIM27 (IntAct/BioGRID) [PMID 32296183]; TRIM33 (BioGRID) [PMID 36261009]; TRIM35 (IntAct/BioGRID) [PMID 32296183]; TRIM50 (BioGRID) [PMID 28431233]; TRIM67 (BioGRID) [PMID 36215168]; TRIP13 (IntAct/BioGRID) [PMID 25416956, 32296183]; TRMT1 (BioGRID) [PMID 22939629]; TRMT6 (BioGRID) [PMID 26344197]; TSC22D1 (IntAct/BioGRID) [PMID 21900206]; TTR (IntAct/BioGRID) [PMID 21900206]; TUBB2A (BioGRID) [PMID 22863883].
QARS1 interacts with TXLNA (BioGRID) [PMID 22939629]; UBA1 (BioGRID) [PMID 22939629]; UBE2K (IntAct/BioGRID) [PMID 26496610]; UFL1 (BioGRID) [PMID 32807901]; USHBP1 (IntAct/BioGRID) [PMID 32296183]; USP14 (BioGRID) [PMID 30425250]; USP38 (BioGRID) [PMID 31874856]; VARS1 (BioGRID) [PMID 22863883]; VAT1 (BioGRID) [PMID 35831314]; VBP1 (BioGRID) [PMID 22939629]; VCAM1 (IntAct) [PMID 22623428]; VIRMA (BioGRID) [PMID 29507755]; VPS37B (IntAct/BioGRID) [PMID 25416956, 32296183]; WDR76 (BioGRID) [PMID 27248496]; WFS1 (IntAct) [PMID 32814053]; WWP2 (BioGRID) [PMID 31048545]; XIAP (IntAct/BioGRID) [PMID 32296183]; XRCC3 (IntAct/BioGRID) [PMID 26496610]; ZDHHC5 (IntAct) [PMID 31402609]; ZFR (BioGRID) [PMID 22939629]; ZMYND12 (IntAct/BioGRID) [PMID 32296183]; ZNF598 (BioGRID) [PMID 28685749]; ZRANB1 (IntAct/BioGRID) [PMID 32296183, 35944360].
QARS1 is in a complex with AIMP1 (IntAct/CORUM) [PMID 14681455, 16169847, 19131329, 25288775, 32644155]; AIMP2 (IntAct/CORUM) [PMID 14681455, 16169847, 19131329, 32644155]; DARS1 (IntAct/CORUM) [PMID 14681455, 16169847, 19131329, 32644155]; EEF1E1 (IntAct/CORUM) [PMID 14681455, 16169847, 19131329, 32644155]; EPRS1 (IntAct/CORUM) [PMID 14681455, 16169847, 19131329, 32644155]; IARS1 (IntAct/CORUM) [PMID 14681455, 16169847, 19131329, 32644155]; KARS1 (IntAct/CORUM) [PMID 14681455, 16169847, 19131329, 32644155]; LARS1 (IntAct/CORUM) [PMID 14681455, 16169847, 19131329, 32644155]; MARS1 (IntAct/CORUM) [PMID 14681455, 16169847, 19131329, 32644155]; RARS1 (IntAct/CORUM) [PMID 14681455, 16169847, 19131329, 25288775, 32644155].